Organism: Homo sapiens
Source: Harmonizome dataset GO Biological Process Annotations 2025
Set type: biological process
Association: gene-biological process associations from curated gene annotations
Measurement: association by literature curation

Genes (193):
NIF3L1, PCSK9, SOX1, WNT10A, TUBB2A, LHX4, ATP2B4, ARTN, TGFB2, MDGA1, LMX1B, ASTN2, NGRN, RNASE1, SOX12, USP9X, WNT5B, OPHN1, NRCAM, ERCC6, WNT4, ACSL4, MYEF2, WNT3A, NR2E3,
GSX1, DNER, WNT1, PDZD2, ID4, MAP2K1, PHOX2B, ANOS1, RTN4, LDB2, FZD5, RAPGEF2, ID1, DTNB, WNT9B, RTN1, NEO1, POU3F2, SIX4, CEP85L, AIFM1, LHX2, SEPTIN4, LHX8, NRP1,
WNT2B, RACGAP1, EGFR, WNT7B, IL1RAPL1, WNT11, IER2, CASP3, ASCL1, OTP, FGFR1, KIAA0319, VAX2, THOC2, DISC1, SH3RF1, FZD8, MAPT, VXN, LMX1A, NOVA2, SOX15, CTF1, TUBB2B, IRX5,
POU4F2, DNAAF4, IRX3, MYT1L, MTPN, WNT6, FGF13, FZD2, ACSL3, GPM6A, DCC, FZD4, BRSK2, TAFA1, SOX4, IRX2, NLGN4X, DCX, CELSR1, IRX6, SEMA3A, EMX1, RUNX3, EMX2, PALS1,
SHH, FUT9, WNT10B, BTG4, FZD9, EN2, ERBB2, NTRK2, RTN2, WNT5A, PTPRD, IRX1, RTN3, WNT7A, RYK, CDK5R1, ELP3, SPOCK1, DNAAF3, SOX14, ASCL2, NOTO, INSM2, ITM2C, BRSK1,
SEPTIN14, ABI2, PEX13, RIPK2, LHX6, CORIN, FZD10, MEF2C, MARK1, WNT16, SNPH, WNT3, ABI1, ABI3, ID3, LHX5, IRX4, RNF112, INSM1, RUNX2, VAX1, LHX3, EN1, PLXNB2, SMARCA1,
MARK2, MAP1B, WNT9A, RELN, FZD7, ERBB3, LHX9, SLTM, ASTN1, NDNF, ERBB4, TUBGCP2, SOX11, CDKL5, LRP12, CDK6, WNT8A, WNT2, WNT8B, DCDC2, ID2, TRIM46, NRBP2, PAFAH1B1, SIX1,
ADGRL3, NR4A2, SOX3, FZD1, EML1, DDIT4, KIAA0319L, CDK5, LHX1, DHDDS, SOX2, POMGNT2, SDCCAG8, SOX21, NAV1, RUNX1, SIX3, AUTS2

Set: generation of neurons
The process in which nerve cells are generated. This includes the production of neuroblasts and their differentiation into neurons. (Gene Ontology, GO_0048699)
Link: http://amigo.geneontology.org/amigo/term/GO:0048699
